tripeptide transport
Arabidopsis thaliana, Gene Ontology annotations

The directed movement of a tripeptide, a compound containing three amino acids linked together by peptide bonds, into, out of or within a cell, or between cells, by means of some agent such as a transporter or pore.

Identifier: GO:0042939
Parent terms: is a oligopeptide transport
Child terms with annotated genes: glutathione transport (4); tripeptide transmembrane transport (1)
Aspect: biological process
Evidence codes: IDA direct assay; IEA electronic annotation; IGI genetic interaction

Genes annotated directly (3):
- PTR1 (peptide transporter 1): acts upstream of or within, IDA PMID:15500465
- PTR2 (peptide transporter 2): acts upstream of or within, IDA PMID:7656990
- PTR3 (peptide transporter 3): acts upstream of or within, IGI with SGD:S000001801 PMID:17143616

Genes annotated directly: involved in, IEA (14):
AT1G72120 AT1G72130 AT1G22570 AT5G14940 AT1G22550 AT1G22540 AT2G37900 PTR5 AT1G72125 AT1G72140 AT5G46040 AT3G53960 AT2G40460 AT3G54450

Further genes annotated to more specific terms (4):
CLT1, CLT2, CLT3, GGT2
